Organism: Aspergillus nidulans FGSC A4
Source: Gene Ontology annotations
Aspect: biological process
Evidence codes: IEA electronic annotation

Genes annotated directly (1):
- ANIA_00809 (DNA-directed RNA polymerase II core subunit RPO21): involved in, IEA

GO term: co-transcriptional lncRNA 3' end processing, cleavage and polyadenylation pathway
Any process involved in transcription termination-coupled 3' processing of RNA polymerase II lncRNA transcripts by the 3' end cleavage and addition of a poly(A) tail.
Identifier: GO:0180034
Parent terms: is a co-transcriptional RNA 3'-end processing, cleavage and polyadenylation pathway; is a lncRNA processing
